Organism: Drosophila melanogaster
Source: Gene Ontology annotations
Aspect: biological process
Evidence codes: IBA biological aspect of ancestor; IC inferred by curator; IDA direct assay; IEA electronic annotation; IMP mutant phenotype; IPI physical interaction; ISS sequence or structural similarity; NAS non-traceable author statement; TAS traceable author statement

Genes annotated directly (103):
- D (Dichaete): involved in, IMP PMID:17360441
- sima (similar): involved in, IDA PMID:16278294; IBA
- Hr96 (Hormone receptor-like in 96): involved in, IDA PMID:19933845; IEA
- ey (eyeless): involved in, IMP PMID:19406113; IBA
- p53 (p53): involved in, TAS PMID:11139272; IMP PMID:25211335; IEA
- osa (osa): involved in, IMP PMID:25180232; IBA
- MED26 (Mediator complex subunit 26): involved in, IMP PMID:16751183; IEA; IBA; ISS PMID:11090137
- CtBP (C-terminal Binding Protein): involved in, IMP PMID:21078873; IBA
- Bap55 (Brahma associated protein 55kD): involved in, IMP PMID:25180232; IBA
- kto (kohtalo): involved in, IDA PMID:12835386; IEA
- MED16 (Mediator complex subunit 16): involved in, IDA PMID:15297616
- esc (extra sexcombs): involved in, IMP (part of anterior/posterior axis specification) PMID:1350533
- Scm (Sex comb on midleg): involved in, IMP (part of anterior/posterior axis specification) PMID:1350533
- dar1 (dendritic arbor reduction 1): involved in, IBA; ISS PMID:21368042
- Iswi (Imitation SWI): involved in, IMP PMID:19995906
- Hel89B (Helicase 89B): involved in, ISS PMID:8774890
- Sox14 (Sox box protein 14): involved in, IMP PMID:20803583
- MED18 (Mediator complex subunit 18): involved in, IMP PMID:11259581; IC PMID:12021283; IEA
- mor (moira): involved in, IMP PMID:25180232
- SREBP (Sterol regulatory element binding protein): involved in, NAS PMID:11988566; IBA
- E(z) (Enhancer of zeste): involved in, IMP (part of anterior/posterior axis specification) PMID:1350533
- Snr1 (Snf5-related 1): involved in, IMP PMID:25180232; IBA
- grau (grauzone): involved in, IMP PMID:10924478; TAS PMID:11700288; IBA
- Adf1: involved in, IDA PMID:32015391; IBA
- MED28 (Mediator complex subunit 28): involved in, IPI with MED20 PMID:12021283; IPI with MED6 PMID:12021283; IPI with MED17 PMID:12021283; ISS PMID:12021283
- crol (crooked legs): involved in, IMP PMID:10753511; IBA
- MED9 (Mediator complex subunit 9): involved in, IEA; ISS
- MED22 (Mediator complex subunit 22): involved in, IC PMID:12021283; IMP PMID:26624996; IEA
- E(bx) (Enhancer of bithorax): involved in, IMP PMID:19995906; IEA; IBA
- tgo (tango): involved in, IDA PMID:16278294; IDA PMID:17652079; IBA
- Su(z)2 (Suppressor of zeste 2): involved in, NAS PMID:28778878
- EcR (Ecdysone receptor): involved in, IMP PMID:10753511
- ERR (estrogen-related receptor): involved in, IMP PMID:25761142; IBA
- dany (distal antenna-young): involved in, IMP PMID:27436041
- MED27 (Mediator complex subunit 27): involved in, IC PMID:12021283; IDA PMID:12021283; IBA
- ATbp ((A+T)-stretch binding protein): involved in, IDA PMID:11841500; ISS PMID:11841500
- nub (nubbin): involved in, IMP PMID:24010524; IBA; IEA
- MED20 (Mediator complex subunit 20): involved in, IDA PMID:12021283; IEA; IBA
- Mondo (mondo): involved in, IBA; ISS PMID:11230181
- MED19 (Mediator complex subunit 19): involved in, IEA; ISS
- MED21 (Mediator complex subunit 21): involved in, IDA PMID:12021283; IMP PMID:12021283; IBA
- bin (biniou): involved in, IMP PMID:11691840; IMP PMID:12175492; IMP PMID:17511863; IBA
- hth (homothorax): involved in, IMP PMID:16778079
- Bro (Brother): involved in, TAS PMID:11105896; IBA
- MED31 (Mediator complex subunit 31): involved in, IDA PMID:11259581; IDA PMID:12021283; IBA
- skd (skuld): involved in, IDA PMID:12835386; IEA
- odd (odd skipped): involved in, ISS PMID:2120051
- pho (pleiohomeotic): involved in, IMP (part of anterior/posterior axis specification) PMID:1350533; IBA
- Gcn5 (Gcn5 acetyltransferase): involved in, NAS PMID:30715476
- Ssdp (Sequence-specific single-stranded DNA-binding protein): involved in, IMP PMID:20730086
- ash2 (absent, small, or homeotic discs 2): involved in, IMP PMID:21310711
- SCAP (SREBP cleavage activating protein): involved in, NAS PMID:11988566
- BEAF-32 (Boundary element-associated factor of 32kD): involved in, IDA PMID:7781065; IBA
- Deaf1 (Deformed epidermal autoregulatory factor-1): involved in, IDA PMID:18550807; IBA; IEA
- MED8 (Mediator complex subunit 8): involved in, IMP PMID:16751183; IEA; IBA
- ewg (erect wing): involved in, IMP PMID:20854801; IEA; IBA
- dsx (doublesex): involved in, IMP PMID:21343364; IDA PMID:8422987; IBA
- bap (bagpipe): involved in, IMP PMID:12175492; IBA; IEA
- ftz-f1: involved in, IDA PMID:10381570; IBA; IEA
- l(3)mbt (lethal (3) malignant brain tumor): involved in, IMP PMID:35993198
- ph-d (polyhomeotic distal): involved in, NAS PMID:28778878
- MED17 (Mediator complex subunit 17): involved in, IMP PMID:11259581; IDA PMID:12021283; IEA; IBA
- Sce (Sex combs extra): involved in, IMP (part of anterior/posterior axis specification) PMID:1350533; NAS PMID:28778878
- brm (brahma): involved in, IMP PMID:25180232
- MED7 (Mediator complex subunit 7): involved in, IMP PMID:16751183; IEA
- pygo (pygopus): involved in, IPI with arm PMID:11955446; IPI with lgs PMID:11955446; IBA
- CG11906 (uncharacterized protein): involved in, ISS; IEA
- ind (intermediate neuroblasts defective): involved in, IMP PMID:17360441; IBA; IEA
- MED1 (Mediator complex subunit 1): involved in, IMP PMID:16751183; IEA; IBA
- exd (extradenticle): involved in, IMP PMID:8104703; IEA
- dysf (dysfusion): involved in, IDA PMID:17652079; IBA
- MED25 (Mediator complex subunit 25): involved in, ISS; ISS PMID:11090137
- MED6 (Mediator complex subunit 6): involved in, IMP PMID:11259581; IDA PMID:12021283; IMP PMID:12021283; IEA; 1 more
- Asx (Additional sex combs): involved in, IMP (part of anterior/posterior axis specification) PMID:1350533
- Ada3 (transcriptional Adaptor 3): involved in, NAS PMID:30715476; IBA
- Pcl (Polycomblike): involved in, IMP (part of anterior/posterior axis specification) PMID:1350533
- MED11 (Mediator complex subunit 11): involved in, IMP PMID:12021283; IEA; ISS PMID:12021283
- vnd (ventral nervous system defective): involved in, IMP PMID:17360441; IBA; IEA
- mamo (maternal gene required for meiosis): involved in, IMP PMID:17600690; IBA
- ph-p (polyhomeotic proximal): involved in, IMP (part of anterior/posterior axis specification) PMID:1350533; NAS PMID:28778878
- Mi-2 (Mi-2): involved in, IMP PMID:19995906
- Bap60 (Brahma associated protein 60kD): involved in, IMP PMID:25180232; IBA
- MED4 (Mediator complex subunit 4): involved in, IMP PMID:11259581; IDA PMID:12021283; IEA; IBA
- Pc (Polycomb): involved in, IMP (part of anterior/posterior axis specification) PMID:1350533; NAS PMID:28778878
- ix (intersex): involved in, IDA PMID:12361959; IBA
- CycC (Cyclin C): involved in, IMP PMID:17290221; IEA
- Psc (Posterior sex combs): involved in, IMP (part of anterior/posterior axis specification) PMID:1350533
- lgs (legless): involved in, IPI with arm PMID:11955446; IPI with pygo PMID:11955446; IBA
- Lpin (Lipin): involved in, ISS PMID:20977671
- MED10 (Mediator complex subunit 10): involved in, IMP PMID:16751183; IEA
- MED14 (Mediator complex subunit 14): involved in, IMP PMID:11259581; IEA; IBA
- tsh (teashirt): involved in, IMP PMID:1360402; IBA
- her (hermaphrodite): involved in, TAS PMID:10648226
- toy (twin of eyeless): involved in, IMP PMID:19406113; IBA
- Ptx1 (Ptx1): involved in, ISS; IBA; IEA
- Bgb (Big brother): involved in, TAS PMID:11105896; IBA
- Dref (DNA replication-related element factor): involved in, IMP PMID:12459787; IBA
- MED30 (Mediator complex subunit 30): involved in, IC PMID:12021283; IDA PMID:12021283
- fkh (fork head): involved in, IMP PMID:18353099; IBA
- Lint-O (L(3)mbt interactor in ovarian somatic cells): involved in, IMP PMID:35993198
- MED24 (Mediator complex subunit 24): involved in, IMP PMID:12021283
- Sgf29 (SAGA-associated factor 29kDa): involved in, NAS PMID:30715476
- Ada2a (transcriptional Adaptor 2a): involved in, IDA PMID:12697829; IEA; IBA

Genes annotated directly: involved in, IEA (70):
ac, CG3328, RunxA, CG30020, grn, prg, CG32971, Cdk12, jim, sc, RunxB, CG16903, koko, NFAT, Fcp1, CG34031, Cdk7, unc-4, ush, Cdk8, Dif, Rel, Antp, lz, Mat1,
srp, Rbf, Snoo, Cdk1, CG8159, mbf1, CycK, bun, Su(H), CkIIalpha-i1, CG6813, dec, D19B, ko, Cdk2, Spt5, Ssu72, CG2202, CG1792, GATAd, OdsH, Nnk, Scr, CG7386, mts,
abd-A, nom, CG15011, Rbf2, pnr, run, CycT, otp, dwg, exex, hzg, CG34183, CG10274, CycH, ase, H2.0, D19A, cg, GATAe, dl

Genes annotated directly: involved in, IBA; IEA (60):
- bi (bifid)
- mid (midline)
- FoxK (Forkhead box K)
- H15 (H15)
- NK7.1 (NK7.1)
- Dp
- eyg (eyegone)
- Lim1 (LIM homeobox 1)
- Hr4 (Hormone receptor 4)
- ab (abrupt)
- Doc3 (Dorsocross3)
- CG32532 (uncharacterized protein)
- pdm2 (POU domain protein 2)
- Doc2 (Dorsocross2)
- Abd-B (Abdominal B)
- zfh1 (Zn finger homeodomain 1)
- lbl (ladybird late)
- oc (ocelliless)
- Vsx1 (Visual system homeobox 1)
- tin (tinman)
- br (broad)
- C15 (C15)
- Irbp18 (Inverted repeat binding protein 18 kDa)
- lms (lateral muscles scarcer)
- slbo (slow border cells)
- CG9876 (uncharacterized protein)
- ct (cut)
- Dll (Distal-less)
- Drgx (Dorsal root ganglia homeobox)
- CG16779 (uncharacterized protein)
- Hmx (H6-like-homeobox)
- ara (araucan)
- org-1 (optomotor-blind-related-gene-1)
- Gsc (Goosecoid)
- gl (glass)
- byn (brachyenteron)
- slou (slouch)
- zfh2 (Zn finger homeodomain 2)
- Doc1 (Dorsocross1)
- hbn (homeobrain)
- onecut (onecut)
- CG12942 (uncharacterized protein)
- Usf (Usf)
- Lim3 (Lim3)
- scro (scarecrow)
- Six4 (Six4)
- lbe (ladybird early)
- cad (caudal)
- PHDP (Putative homeodomain protein)
- mirr (mirror)
- HGTX (HGTX)
- CG34367 (uncharacterized protein)
- Pph13 (PvuII-PstI homology 13)
- CHES-1-like (Checkpoint suppressor 1-like)
- ap (apterous)
- Lmx1a
- dve (defective proventriculus)
- svp (seven up)
- repo (reversed polarity)
- B-H2 (BarH2)

Genes annotated directly: involved in, IBA (362):
achi acj6 Ada1-1 Ada1-2 Aef1 al Alh aly Asciz Atf-2 Atf6 Awh Axud1 az2 B-H1 bab1 bab2 bbx bcd bigmax Blimp-1 Br140 Brd7-9 BRWD3 brwl
bsh BtbVII btd btn Camta caup cbt Cdc5 CG10147 CG1024 CG10321 CG10348 CG10431 CG10462 CG10543 CG10654 CG10669 CG10931 CG10949 CG11085 CG11247 CG11294 CG11398 CG11504 CG11617
CG11695 CG11696 CG11723 CG11902 CG12071 CG12236 CG12299 CG1233 CG12391 CG12605 CG12768 CG12769 CG13123 CG14540 CG14655 CG14667 CG14711 CG1529 CG15439 CG15478 CG15696 CG15710 CG15725 CG15812 CG1602
CG1647 CG1663 CG16863 CG17002 CG17328 CG17359 CG17568 CG17612 CG17803 CG17806 CG18262 CG18476 CG18599 CG18764 CG2120 CG2652 CG2712 CG2889 CG3032 CG30431 CG3065 CG31365 CG31388 CG31612 CG32006
CG32121 CG32767 CG32772 CG3281 CG33557 CG34376 CG3726 CG3919 CG42526 CG42671 CG42726 CG42741 CG4328 CG43689 CG4404 CG4424 CG4496 CG45071 CG4730 CG4744 CG4854 CG5098 CG6026 CG6118 CG6163
CG6276 CG6654 CG6683 CG6765 CG6770 CG6791 CG7101 CG7745 CG7963 CG7987 CG8089 CG8119 CG8319 CG8765 CG8924 CG8944 CG9215 CG9727 CG9948 chinmo chm chn ci cic Clk
Coop CoRest Cp190 Cph crc CrebA CrebB croc crp CTCF cyc D12 da dac Dad dati Dbx Dlip3 Dr e(y)2 e(y)2b E5 ear eg Eip93F
ems en enok erm eve fd102C fd19B fd3F fd59A fd96Ca fd96Cb Fer1 Fer2 Fer3 FoxL1 foxo FoxP fru fs(1)h Gas41 gce gcm gcm2 Glut4EF gsb
gsb-n ham Hand hang hb Hinfp hkb HLH54F Hmr hng1 hng2 hng3 HnRNP-K Hr3 Hr38 Hr78 Hr83 Hsf htk ich idc indra inv jigr1 jing
Kdm3 ken Klf15 klu kn kni knrl Kr Kr-h1 L l(2)gd1 l(3)73Ah l(3)neo38 Lime lola lov luna Mabi Mad maf-S Map60 MBD-R2 Med MEP-1 Mes2
MESR4 Met mip130 Mitf mld Mnn1 Mnt mod(mdg4) MRG15 MrgBP msl-3 MTF-1 Myc nau Neu2 Nf-YA Nf-YB Nf-YC NfI Nnp-1 not ocm Odj Opbp Optix
ovo pad pan Paris pb pdm3 peb phol Phs pita Pits Plzf pont Poxm Poxn prd pre-lola-G pros psq Pur-alpha RAF2 rept REPTOR Rfx rib
rn rno row Rtf1 Rx sage salm salr sbb scrt sd sens sens-2 sim slp1 slp2 Smr so Sox100B Sox102F Sp1 spen Spps Spt20 sqz
sr Sry-beta Sry-delta ss Stat92E stwl su(Hw) Su(var)2-10 sv tbrd-1 tio tj tna toe topi tou tplus3a tplus3b trem trh Trl ttk twi unpg vg
vis Vsx2 wdn wds wor Zaf1 zen zen2 zf30C Zif ZIPIC zld

Genes annotated directly: involved in, IEA; IBA (28):
- Ada2b (transcriptional Adaptor 2b)
- aop (anterior open)
- Atf3
- CG7786 (uncharacterized protein)
- cnc (cap-n-collar)
- E(Pc) (Enhancer of Polycomb)
- E2f1
- E2f2
- Eip74EF (Ecdysone-induced protein 74EF)
- Ets21C (Ets at 21C)
- Ets65A (Ets at 65A)
- Ets96B (Ets96B)
- Ets97D (Ets at 97D)
- Ets98B (Ets at 98B)
- gem (gemini)
- grh (grainy head)
- gt (giant)
- HLH3B (Helix loop helix protein 3B)
- HLH4C (Helix loop helix protein 4C)
- kay (kayak)
- lab (labial)
- MESR3 (Misexpression suppressor of ras 3)
- Pdp1 (PAR-domain protein 1)
- pnt (pointed)
- retn (retained)
- ro (rough)
- Su(var)2-1 (Suppressor of variegation 2-1)
- vvl (ventral veins lacking)

Genes annotated directly: involved in, ISS; IBA (17):
Boh1, CG11456, CG14710, CG17385, CG18011, CG2129, CG3407, CG4374, CG6689, CG9609, dmrt11E, dmrt93B, dmrt99B, dsf, HHEX, Hnf4, MED23

Genes annotated directly: involved in, ISS (10):
CDK2AP1, CG10959, CG2116, CG31224, CG8478, Elp3, Elp4, Hr51, Marcal1, MED15

Shown not to apply (1):
- edl (ETS-domain lacking): involved in, IBA

Complexes and other annotated entities (5):
- Polycomb repressive complex 1, Su(Z)2 variant: involved in, NAS PMID:28778878
- Hypoxia-inducible transcription factor complex: involved in, IDA PMID:16278294
- Positive transcription elongation factor B complex: involved in, IEA
- SREBP-SCAP transcription regulator complex: involved in, NAS PMID:11988566
- ADA complex: involved in, NAS PMID:30715476

Further genes annotated to more specific terms (270):
abo, akirin, amos, apt, arm, Art1, Art4, asf1, Atac3, ato, B52, BHD, bowl, brk, Brms1, bs, Bx, Caf1-55, caly, cas, cato, Cdk9, Cf2, CG10555, CG10631,
CG10887, CG11350, CG11584, CG11585, CG12054, CG12674, CG12909, CG13001, CG13300, CG13609, CG1368, CG14073, CG14220, CG15269, CG15715, CG1603, CG1620, CG17801, CG18081, CG2113, CG2962, CG31008, CG31626, CG32564, CG32603,
CG34205, CG34386, CG3630, CG3815, CG3847, CG42830, CG43058, CG43347, CG4360, CG4709, CG4872, CG5245, CG5708, CG5808, CG6220, CG7065, CG7368, CG7512, CG7691, CG8312, CG9899, CG9932, Chi, Clamp, comr,
cos, CREG, Crtc, Ctr9, cuff, cwo, Dfd, dgrn, dgt1, dimm, disco, DMAP1, dpn, Dpy-30L1, drm, Dsp1, E(spl)m3-HLH, E(spl)m5-HLH, E(spl)m7-HLH, E(spl)m8-HLH, E(spl)mbeta-HLH, E(spl)mdelta-HLH, E(spl)mgamma-HLH, Eaf, ebd1,
ebi, Eip75B, emc, escl, esg, Etl1, eya, Fip1, ftz, fu, fuss, G9a, gfzf, gro, Gug, H, Hcf, HDAC1, HDAC4, Hesr, Hexim, Hey, HP1c, hry, hyx,
Ice1, Ice2, IKKbeta, Isha, Jarid2, Jra, Kah, Kdm5, key, kis, l(1)sc, Larp7, lilli, lin, lin-52, LKRSDH, lmd, lncRNA:CR33942, lncRNA:CR43356, lncRNA:CRG, lncRNA:SMRG, lok, lolal, Lpt, M1BP,
mael, mam, mask, Max, MBD-like, Mef2, Mgtor, mip120, mip40, mle, Mrtf, MTA1-like, mu2, Muc91C, Myb, Myd88, N, NC2alpha, NC2beta, Ncoa6, nej, Nelf-A, NELF-B, Nelf-E, nerfin-1,
nerfin-2, net, NSD, nsl1, Nup153, Nup50, Nup98-96, Nurf-38, Oamb, Oli, opa, ouib, Pa1, PCID2, per, polybromo, Prdm13, Ptip, ranshi, Rbbp5, Rbp1, Rbp1-like, Rcd1, Rcd5, Rh6,
rhi, Rpt4, Rpt4R, Rsf1, Saf6, Sap130, Sbf, SC35, Sec13, Sem1, seq, Set8, SF2, shn, Sidpn, simj, Sin3A, Sirt6, sisA, sisRNA:4, Smox, sna, SNCF, sno, sob,
Sox15, Sox21a, Sox21b, SoxN, spt4, srl, Srp54, Ssb-c31a, stc, su(sable), Su(Tpl), Su(var)205, Su(z)12, sug, Taf3, tai, tap, Tet, TfAP-2, TfIIA-L, TfIIA-S, TfIIFalpha, TH1, Tl, tll,
tomb, TP53INP, trr, trx, tup, tx, Ubx, uri, usp, Utx, vri, Wbp2, wda, Wdr92, woc, wuc, x16, Xbp1, xmas, yki

GO term: regulation of transcription by RNA polymerase II
Any process that modulates the frequency, rate or extent of transcription mediated by RNA polymerase II.
Identifier: GO:0006357
Synonyms: regulation of transcription from Pol II promoter; regulation of transcription from RNA polymerase II promoter
Parent terms: is a regulation of DNA-templated transcription
Regulates: regulates transcription by RNA polymerase II
Child terms with annotated genes: negative regulation of transcription by RNA polymerase II (242); positive regulation of transcription by RNA polymerase II (414); regulation of transcription initiation by RNA polymerase II (22); regulation of snRNA transcription by RNA polymerase II (6)
